Organism: Candida dubliniensis CD36
Source: Gene Ontology annotations
Aspect: molecular function
Evidence codes: IEA electronic annotation

Genes annotated directly (2):
- CD36_17110 (putative acid anhydride hydrolase): enables, IEA
- SPF1 (ion-transporting P-type ATPase): enables, IEA

GO term: P-type transmembrane transporter activity
Primary active transporter that auto-phosphorylates (hence P) at a key conserved aspartate residue, generating a conformational change that allows transport of the substrate. Hydrolysis of the phosphorylated Asp residue, catalyzed by the actuator (A) domain, results in another state with occluded substrates. Upon dissociation of Mg2+ and Pi, the enzyme reverts to the initial state, in which the counter-transported substrate is released into the cytosol.
Identifier: GO:0140358
Synonyms: E1-E2 ATPase; P-type ATPase
Parent terms: is a ATPase-coupled transmembrane transporter activity
Child terms with annotated genes: P-type ion transporter activity (1)
